EHF (ETS homologous factor)
Homo sapiens, ChEA3 tissue library, other lower GI

Content: genes co-expressed with the factor in samples of this tissue

Co-expressed genes (300):
CEP70, AKAP19, CNTN3, RAD54B, NEBL, BMPR1B, FSBP, POC1B, REPS2, AC026348.1, SPRY3, STRBP, CDC42SE2, IGSF11, CTD-2062A1.2, AMD1, IKZF2, ACSL4, ZKSCAN1, AC007000.10, FSD1L, SERINC5, HIBCH, FNBP1L, ENPP4,
GSAP, ENPP5, GK5, ZNF83, CARF, KATNBL1, UBE2D2, MPPED2, KCNG3, KLF8, XPR1, MPZL2, PRKAA2, SMAD9, USP53, CERT1, PRKX, RFX3, CFAP44, PAN3, CHORDC1, MFAP3L, RPSAP72, UBN2, DYNC2LI1,
RUFY2, SLF2, N4BP2L2, PCMTD1, ST3GAL6, WDSUB1, ZNF204P, RSRP1, ZNF253, ZNF443, PAPOLA, SCAF11, CLHC1, KTN1, RP11-255H23.2, HOOK1, RP11-313J2.1, AF196972.3, GOLGB1, ZNF662, THOC1, ZNF37BP, SECISBP2L, MARK1, TMEM260,
ZNF737, MYSM1, PPP4R2, AC006116.13, NSD3, ZNF626, MYO5C, GTF2H2C_2, CERKL, NKTR, ATOSA, PPM1B, DTHD1, DDX17, DPY19L2P1, PKHD1L1, MIOS, RP3-382I10.7, RXFP1, TFCP2L1, AL354822.1, PDZD8, HOOK3, SH3YL1, GABRP,
VTCN1, TP53INP1, ZNF440, ZMAT1, NEK1, ZNF799, PIKFYVE, CMYA5, ALG13, ALCAM, TMEM232, ADAM22, ZNF572, RP11-632K20.7, CFAP43, PLA2G4A, FAM185BP, GNPTAB, LONRF3, SFPQ, GFM2, PLCB1, ALG10B, LONRF1, ANGEL2,
BAG5, RP11-474D14.2, RP11-38O23.3, TAS2R20, HSPE1P26, LMBR1, KRR1P1, FGD4, CD46, CLK4, ANAPC4, RP11-460N11.2, EFCAB7, RP11-995C19.2, OXR1, LYPLA1, SNAPC3, ARFIP1, FZD6, CEP44, PIGA, TCAIM, RP11-507K12.1, TRIM33, BTAF1,
TAS2R6P, HOMER2, SNRPGP4, SLC35B3, DPY19L2, RP11-64D22.1, PIGN, CFAP70, ATXN3, AFTPH, RANBP17, FAM169A, KLHL14, GPCPD1, GRHL2, ZNF33A, BNIP3P17, ZNF680, ZMYM2, INSL4, KBTBD3, TASOR, ZNF493, CTD-2331H12.5, CD24,
TEX35, USP9X, ZBTB10, BTBD8, ABCA12, OMA1, FBXO28, DDHD2, ATP2C1, MTR, THUMPD1, ASB4, TRAPPC6B, MFN1, PLEKHG7, RP11-219A15.1, CLK1, TLK1, AK4, GTF2IP9, ERI2, ANK3, SNX14, POLI, TXNDC16,
USP32P1, SLAIN1, SPEF2, FCHO2, BROX, RP11-376N17.4, GOLGA8J, PNISR, TMEM123, BCKDHB, CHIC1, TMCC1, VNN3P, NMD3P1, FAM120C, EFHC1, RANBP2, PPM1L, TLCD4-RWDD3, RUNDC3B, FEZ2, CBR4, ERICH3, RP11-192M23.1, PLEKHF2,
PTPN4, SPATA18, NRG4, DCAF17, ZNG1B, WDR5B, TTC14, OTUD6B, GNRH1, STAM2, DNAI4, SAMD12, IFT80, MTX3, ZFYVE16, ZNF441, PLEKHA1, DGKH, SMC6, SF3B1, SPTSSB, RP11-536L3.4, BCLAF1, CEP43, SLC25A40,
MFSD6, YIPF6, AACSP1, EMC2, GPBP1, DPY19L1P1, OGA, PTBP3, CDH12P2, EFCAB13, MBTD1, FGL1, ODR4, CH17-258A22.4, ALG6, SOX5, EIF4E, GGNBP1, BNIP3L, ZNF841, RP1-224A6.8, TIGD7, THOC2, SYT14, ANKRD61,
ZNF763, PTER, FAM199X, EED, RP11-382D8.3, GOLGA8N, GTPBP10, ZNRF2, CEP83, HMGCR, TLR3, RBAK, ARL13A, DNAH6, DMTF1, RP11-798G7.4, CEP95, PPP1CB, LARP4, CCDC66, COL25A1, ZNF182, ORC2, TTC21B, STXBP3
